GO term: thiamine pyrophosphate transmembrane transporter activity
Species: Schizosaccharomyces pombe
Database: Gene Ontology annotations
Description: Enables the transfer of thiamine pyrophosphate a substance from one side of a membrane to the other.
Identifier: GO:0090422
Synonyms: thiamine diphosphate transporter activity
Parent terms: is a thiamine transmembrane transporter activity; is a organophosphate ester transmembrane transporter activity; is a quaternary ammonium group transmembrane transporter activity
Aspect: molecular function
Evidence codes: IBA biological aspect of ancestor; ISS sequence or structural similarity

Genes annotated directly (1):
- SPOM_SPBC1604.04 (thiamine pyrophosphate transporter): enables, ISS; IBA
